microRNA set: UGCCUAC
Species: Gallus gallus
Database: miEAA, miRBase Seed family mature

microRNAs (1):
gga-miR-24-5p
